# Osteopontin Signaling

Organism: Homo sapiens
Source: miEAA, miRPathDB WikiPathways mature

microRNAs (14):
hsa-miR-142-5p, hsa-miR-143-3p, hsa-miR-146a-5p, hsa-miR-199a-5p, hsa-miR-19a-3p, hsa-miR-204-5p, hsa-miR-34a-5p, hsa-miR-34c-5p, hsa-miR-449a, hsa-miR-451a, hsa-miR-494-3p, hsa-miR-550a-3p, hsa-miR-6883-3p, hsa-miR-9-3p
